Organism: Homo sapiens
Source: UniBind robust binding sites (part 5 of 14)
Method: ChIP-seq peaks with a well-placed motif match, within 1000 bases of a transcription start site; from most of the collection's experiments

Genes with a site, most supported first, continued:
ZNF566-AS1, PPFIA3, ZNF8-ERVK3-1, ZNF8-DT, ZNF8, CHMP2A, DOK1, ENSG00000289167, AP001619.1, PLA2G3, DESI1, XRCC6, ACVR2B, CCK, ENSG00000244561, ACAP2, SLAIN2, ENSG00000249996, NOP16, NQO2, TRIM31-AS1, TENT5A, ENSG00000112541, CADPS2, SOX7-AS1,
RIPK2, ACO1, TSTD2, NCBP1, MID2, TPRG1L, ENSG00000232298, MIR6737, AL121987.1, SNORA74C-2, LOC107984236, FGFR2, PGR, ENSG00000282728, CWF19L2, GAPDH, COXFA4L2, GJB6, SKA3, MRPL57, AL163953.1, GCHFR, UBE2Q2, RHBDF1, PAM16,
ENSG00000271620, PSMB10, PHLPP2, KCTD2, ATP5PD, MAPRE2, ZNF576, AAK1, MAP3K2, RNU1-31P, GADL1, ABTB1, LPP, ENSG00000250573, CPEB4, KLRG2, KRT8P3, PDP1, MIR378D2HG, ASAP1, GLRX3P1, KIF27, HAPSTR2, HES5, BMP8A,
DNAJC6, ENSG00000290094, GNRHR2, GOLPH3L, ADAR, ENTREP3, RAB3GAP2, ITPKB, PLD5, SEPHS1, ENSG00000289585, SUV39H2, ENSG00000272853, GRID1, AL136982.7, LOC107984273, FBXL14, TUBA1A, HACD3, AEN, RHBDL1, PDXDC1, ENSG00000260341, AC018558.2, RABEP1,
NLGN2, RPRML, DNAJB1, B3GNT8, MYPOP, PTOV1, PTOV1-AS1, ZNF211, ANKRD20A8P, SATB2-AS1, B4GALT5, ENSG00000224263, FOXP1, TBC1D23, AC129803.1, SLC35A5, ATG3, LPP-AS2, FBXL5, GALNT7, ENSG00000249829, CCNG1, ENSG00000254186, PANK3, ZNF451,
AC099398.1, KIF12, CXorf66, TMEM54, C1orf198, KIF26B, ENSG00000239539, TAF5, DENND2B, ZBED5, ZBED5-AS1, TMEM258, FEN1, MIR611, LINC00173, ENSG00000287142, JPT2, CEP20, ENSG00000259864, DHODH, CTU2, ENSG00000181222, ZNF18, ENSG00000289910, EFCAB5,
CD320, S1PR5, ARHGEF33, LOC375196, PCBP3, GNAZ, TPST2, ZNF721, SGMS2, ENSG00000287292, PPIC, SLIT3, NKX2-5, BCKDHB, SASH1, CDK5, DEFB1, AC091010.1, TMEM215, CARD19, ZBTB6, ACAP3, STOX1, AL731577.2, ENSG00000289280,
RELA, RELA-DT, ENSG00000213443, KCTD10, UBE3B, ATP6V0A2, SETD3, PIGB, LRRK1, LCAT, CFDP1, AC009163.7, SLFN12L, DYNLL2, DYNLL2-DT, CDR2L, ZBTB7C, VPS4B, OLFM2, EPOR, ENSG00000235681, TRIM28, CAVIN2, KANSL1L, AC006994.2,
CXCR1, ENSG00000286143, ENSG00000277986, MTCL2, RNF114, NKAIN4, ATP5PF, GABPA, URB1, ENSG00000256073, CELSR1, LINC00690, KIAA1143, KIF15, SLC75A1, KCNIP4, ENSG00000250039, SCD5, AC093864.1, DNAJC21, ENSG00000289056, LOC100420514, SMPDL3A, MRM2, NUDT1,
ENSG00000286192, RPL23AP51, SP4, IGF2BP3, ENSG00000106540, AC004837.3, KCTD7, ENSG00000284461, AC005071.1, ENSG00000289690, ENSG00000289691, ENSG00000243302, ENSG00000230715, MIR378D2, MAGEB1, GNG5B, PUSL1, PHF13, EPS15-AS1, EPS15, RPL9P12, MCOLN2, DDAH1, LRRC8D, ENSG00000272931,
DUSP12, CSRP1, URB2, TAF5L, TMEM135, REXO2, OPCML, ENSG00000269514, LINC03233, DNAJC14, TMEM198B, TMX1, PLEKHH1, TNFAIP2, PIGBOS1, PDCD7, PGP, ENSG00000262420, ZNF768, ZNF594, ZNF594-DT, AC087164.1, ALDH3A2, UTP6, SLFN5,
AC022916.1, ENSG00000289211, SUPT4H1, ENSG00000265179, ENSG00000267533, ENSG00000279042, CIRBP-AS1, MAST3, ZNF419, ENSG00000268107, AC104794.3, CAPG, SNORC, ACSS1, MIR3193, AL121672.3, CAPN7, COL6A4P1, ENSG00000223797, CHDH, IL17RB, LOC124909397, ENSG00000249673, TMEM33, ENSG00000249771,
AREG, LRBA, ENSG00000289306, DCTN4, H3C4, HLA-F, ENSG00000225864, ENSG00000285799, GSTA2, EEF1A1, ATG5, POLR2J2, POLR2J2-UPK3BL1, ACTR3B, ENSG00000289146, ASTILCS, LOC101927993, TMEM245, TMEM268, TPM3, GBA1, CSRP1-AS1, SEC24C, LOC124902453, DNAJC24,
DCDC1, ST3GAL4, AL365295.1, EIF5, ENSG00000291313, TUBGCP5, PIAS1, RN7SL214P, MSRB1, RAB26, HMOX2, ENSG00000286732, CEP112, ADCYAP1, PTGR3, JUND, ZNF841, ID2-AS1, EBF4, DUSP18, ENSG00000291015, OSBPL10-AS1, CD47, LOC105374088, PIGG,
SEC24D, CNPY3, ENSG00000287825, GSTA1, UFL1, ENSG00000233797, TIAM2, SNX9, DAGLB, ELK1P1, ADCK2, TPK1, PLPBP, SGK3, TBC1D2, GALNT12, LOC124902229, TTLL10, SLC35E2B, MTMR11, BICC1, KCTD21-AS1, ENSG00000255039, LINC02453, CFAP73,
KDM2B, DNAJC15, TSC22D1-AS1, RAB20, PSMC6, ENSG00000283627, DGLUCY, IGHV3-33, MORF4L1, FSD2, NMRAL1, ITPRIPL2, ENSG00000261427, ALDOA, MMP15, LINC01572, GLG1, ENSG00000279129, ENSG00000279907, ENSG00000224647, HSD17B1, AC092067.1, AC008622.2, SPHK2, BAX,
PUM2, ENSG00000233105, COL4A3, SLC2A10, SALL4, SNRPD3, GUCD1, CHCHD4, ACVR2B-AS1, GPR27, ENSG00000285708, EPHA6, ATP8A1, PF4V1, ENSG00000248795, HHIP, HHIP-AS1, EIF4E1B, SQSTM1, ECI2, AL136309.4, ECI2-DT, HMGN4, ENSG00000255052, ZNF251,
ZNF517, CKS2, GABBR2, ST6GALNAC6, TP73, TTC4, PYGO2, ENSG00000271380, KIAA0040, ENSG00000232142, IFIT1, SCART1, TMEM41B, FZD4, FZD4-DT, H2AJ, ENSG00000289909, HIGD1C, CD63-AS1, HMGA2, CNOT2, ABCD4, ANKRD9, PRMT2IP, NOMO2,
ZFHX3-AS1, MIR3188, RGS9BP, ENSG00000267348, ENSG00000235267, RTN4, ANAPC1, TPTEP2-CSNK1E, POMGNT2, AC104187.1, ALS2CL, MFSD1, AC080013.5, PEX5L, TMEM41A, TMEM41A-DT, ENSG00000260519, SLC39A8, ANK2, IRF2-DT, AC099343.4, SNCB, C6orf62, ENSG00000288851, ENSG00000231234,
VPS50, CASD1, BAALC, ENSG00000236939, ENSG00000253410, ENSG00000286506, ENSG00000159712, SUSD1, HSDL2, MIGA2, AL158151.2, PRRX2-AS1, LONRF3, HS6ST2, MXRA8, MTMR9LP, POLR3GL, ANKRD34A, SPRR2A, SSR2, ANKRD45, ENSG00000285777, SYT14, LCOR, CAPRIN1,
LOC101929918, CNOT12, ALG8, ENSG00000151067, AC012673.1, AMN1, AMN1-AS1, PRANCR, RB1, RB1-DT, TRAPPC6B, LINC02323, ENSG00000259545, AC092368.3, AC022596.2, EVPLL, GPRC5C, LINC01915, GARRE1, PPP1R37, OPA3, NTF4, AC008687.3, ZIK1, FANCL,
AC007250.1, COL4A4, NCF4, NFXL1, ENSG00000286256, KDELR2, MESTIT1, AKR1B1, DCAF12, ERAS, PAGE1, COL9A2, ERMAP, SVBP, ENSG00000231920, NEBL, LINC00842, ENSG00000272692, ME3, LOC100419928, AC023790.2, ABCC9, LOC128125814, NUAK1, PPTC7,
TMEM120B, ENSG00000289827, IGHV3-69-1, PLA2G4F, ENSG00000259302, IQGAP1, CREBBP, KNOP1, ARHGAP17, KRT15, ZNF433-AS1, RASAL3, PVR, TOMM40, ENSG00000283663, NUP62, EIPR1, CAPN13, LINC02245, ENSG00000233751, LINC01637, JAGN1, SGO1, ENSG00000231304, RARB,
RNU6-865P, CTBP1-DT, RPL7AP29, C5orf34, AC114956.1, TAF9, TRIM7, E2F3, CNR1, REV3L, STX7, AKAP9, KBTBD11, SFRP1, TMEM70, LOC124906712, ENSG00000235494, SPSB1, SLC25A33, MIR1256, ENSG00000286758, GSTM3, CSF1, SOAT1, RNF2,
LOC124902403, ZNF195, PACSIN3, FKBP4, RAP1B, FRS2, ENSG00000245904, BTG1, CLDN9, AC026401.1, MPHOSPH10P1, ENSG00000261804, AC005332.5, EVPL, DLGAP1, ZNF396, RN7SL823P, ENSG00000267383, ENSG00000267282, TMEM143, ZNF468, ZNF304, AC005261.2, LBH, ZFP36L2,
TTI1, RPRD1B, SLX9, MOBP, LINC02171, GPRIN3, HPGD, ENSG00000251584, CCDC112, MACROH2A1, AC026691.1, ZKSCAN8, ENSG00000217612, GNA12, LAMTOR4, ENSG00000288976, TMEM229A, AC006148.1, PODXL, DRC11L, ENSG00000290914, COMMD5, LOC124902108, ENSG00000289185, ST6GALNAC6-1,
C1QTNF12, ANKRD65, ODF2L, ACTG1P25, OVOL1-AS1, LRP6, SLC16A7, PRDM4-AS1, RN7SL587P, E4F1, IQCK, CENPN, STX8, ENSG00000290928, SLFN12, MRI1, IRF2BP1, ATF5, ENSG00000252211, RAB10, AC064843.1, CDCA7, OBSL1, ENSG00000279964, LINC01431,
AL035420.1, HMGN1, LINC01547, ENSG00000289448, GHRL, GORASP1, TTC21A, RPS10P10, AC117383.1, ENSG00000236686, CYP2U1-AS1, ENSG00000291201, MARCHF11, LINC02218, PCDHGA8, ECHDC1, YAP1P1, ESR1, FAM133B, MDFIC, DNAJB6, FAM167A, ENSG00000268080, PSIP1, NONO,
DOCK11, ENSG00000229979, ENSG00000225905, LYPLA2, ZDHHC18, AHDC1, ENSG00000228056, PRKACB, ENSG00000271576, LINC01750, QSOX1, TRIM11, RNA5SP18, ZBTB18, ENSG00000289055, WAPL, WAPL-DT, SH3PXD2A, ENSG00000282413, PATL1, SC5D, FOXM1, RHNO1, AC034102.6, GIT2,
VPS29, RAD9B, ENSG00000278993, SUGT1P3, KTN1, ENTPD5, RN7SL536P, DLL4, ENSG00000260571, UBL7, UBL7-DT, ADAMTSL3, ENSG00000140650, TMEM186, CMC2, ENSG00000286221, ENSG00000260944, ABCC3, AC005920.1, AC005920.3, TEX2, ANGPTL4, ENSG00000288790, RAB4B, RPL18,
KCNA7, MRPL19, CCNT2, ENSG00000224043, SS18L1, KALRN, MCCC1, CBR4, ENSG00000251445, CD14, SRPK1, ENSG00000213783, NPC1L1, PCLO, ENSG00000270997, RNA5SP240, AC245427.1, KAT6A, ENSG00000236583, ENSG00000253395, MIR4290, ENSG00000283411, CACNA1B, CROCCP1, GJB3,
ENSG00000226822, DDR2, ENSG00000291234, PARD3, DENND10, SFXN4, BRMS1, DRC2, RPL32P27, DDN, ESYT1, MTRFR, HMGB1, KTN1-AS1, MIR345, ENSG00000259498, NPTN, ENSG00000279945, SEC14L5, DNAJC7, AP006261.1, ENSG00000171570, EIF2B4, SNX17, TGFBRAP1,
UXS1, PTPN4, MED15P3, GID8, CR392039.4, ENSG00000235888, SEC13, THRB, FLNB, LINC00960, ARFIP1, TIGD4, ARHGEF28, FBXL17, ENSG00000286503, CHSY3, STK38, GSAP, ZNF804B, NAMPT, NAMPT-AS1, TMEM213, WWP1, WWP1-AS1, PSMD5,
ENSG00000229083, CTPS2, MBTPS2, PIM2, PRAF2, AL591212.1, PADI6, LCE1F, ETNK2, DSTYK, FZD8, ENSG00000280401, AC063960.2, NUP98, GPHA2, CHKA, ENSG00000255236, FAM181B, ENSG00000280143, ESAM, HEBP1, NFYB, PARP4, ENSG00000229437, PROSER1,
NHLRC3, RIOX1, IGHV3-74, OAZ2, IGDCC4, STRA6, UBN1, GLYR1, ENSG00000278862, TMEM256, ENSG00000262481, NUFIP2, RNU7-97P, WBP2P1, HDHD2, RNASEH2A, B3GNT3, ZNF181, AC020910.5, IFNL4P1, AC053503.5, ENSG00000283451, CSE1L, CSE1L-DT, ENSG00000159216,
LINC00323, DGCR2, SMIM45, CX3CR1, AC096920.1, SLC49A4, TET2, ENSG00000186493, ENSG00000250529, GTF2H2C, F2RL1, RPS10, RPS10-NUDT3, STX11, COA1, SUMF2, ENSG00000226965, PRAG1, NPM2, SBSPON, NDRG1, VLDLR, AL138895.1, EEIG1, MTHFR,
CLCNKB, CROCCP3, C1QA, ENSG00000232022, ADAM30, GPR158-AS1, ERLIN1, SPINDOC, ZBTB16, RARG, ENSG00000286286, LINC00567, BBOF1, ENSG00000270685, MTMR10, COX5A, AC127520.1, ENSG00000258754, SLX4, AC093512.1, TBKBP1, MRC2, AC120024.1, PLK5, WIZ,
AC008764.7, DMPK, PPM1G, BIRC6, ENSG00000227799, SNRNP27, CCL20, PYGB, SAMHD1, IGHV1OR21-1, SOD1, ENSG00000234509, TTC28, YWHAH, YWHAH-AS1, ENSG00000236054, ATXN7, MSL2, LOC389199, ESM1, RNU7-53P, CGAS, ENSG00000229862, TRAF3IP2-AS1, RWDD1,
ENSG00000289304, GET4, ENSG00000273341, RNA5SP244, COPG2, AC234644.2, MBOAT4, SNAI2, ENSG00000288761, LOC101927588, SLC45A4, ENSG00000225347, NIPSNAP3B, LHX6, NUP188, DOLK, ARRDC1, ANOS1, MAGEC3, CROCC, SPATA6, C1orf54, CHRNB2, LOC107985206, GON4L,
PBX1, APBB1IP, SLC35G1, ABTB2, ENSG00000257830, MIR616, ENSG00000257254, ZNF771, MT3, NUP93, NUP93-DT, NATD1, ENSG00000265060, LOC105371712, PPY2P, NAGLU, ENSG00000266929, ENSG00000267446, ENSG00000263293, SLC16A5, TJP3, CAMSAP3, CHERP, AC008764.6, ZNF90,
TGOLN2, ENSG00000290110, ECEL1P2, SH3BP4, ILKAP, STK25, TSPY26P, ZBTB46, RPL23AP12, TMEM121B, AC004471.1, APOL4, KDELR3, KCNH8, ENSG00000288926, GPS2P2, TMEM144, LOC124900869, SLC9A3-OT1, ENSG00000225138, UBE2QL1, MARCHF6, DDX46, GRIA1, AACSP1,
PPIL1, GGCT, PPP1R3A, MIR1207, MIR4673, REPS2, SLC2A5, ENSG00000289692, ENSG00000284543, NAV1, RPL23AP18, KCTD3, AL139288.1, AHCTF1, ZNF496, AC060234.1, AC067750.1, ENTPD7, AL133353.1, TCP11L1, AP000781.1, CTSC, LOC101929174, DNAI7, ETFRF1,
MRPS35, ENSG00000256377, LRRK2, LINC01779, RXYLT1, AC123512.1, ARHGEF40, SORD, ENSG00000259709, ENSG00000262587, LCMT1P1, AC084167.1, TEX14, IGBP1C, RAD51C, EMILIN2, ENSG00000289061, ENSG00000279753, AC011498.2, ZNF439, ZNF529, ZNF529-AS1, ENSG00000214533, AC012307.1, LINC01104,
TMEM37, OSBPL6, GIGYF2, AC093802.2, KIF16B, THBD, CTCFL, ENSG00000225480, CLTCL1, ASCC2, PICK1, TTLL3, DAZL, MANF, ENSG00000288988, ROBO1, RNU6-1105P, RUBCN, AFAP1, AC093772.2, ENSG00000250448, MRPS30-DT, AC010273.2, CCNB1, N4BP3,
ENSG00000229559, RSPH4A, NT5C3A, METTL27, ABCF2, ABCF2-H2BK1, TSNARE1, ERCC6L2-AS1, ERCC6L2, RPL35AP37, SMPX, HES4, MIR5698, KCNN3, TSACC, CCT3, METTL25B, SNHG28, LOC124904434, ZBTB37, GAS5, C1orf74, AC245041.2, SLC67A1, FBXO3,
BIRC3, TMEM25, TTC36-AS1, DCP1B, AC005342.1, LTBR, AC007649.1, ZNF891, SAV1, ENSG00000289866, MIDEAS, RNU7-160P, PPP1R14D, ANXA2, IQCH, MYH11, AC133550.2, AKTIP, KCNJ12, KRT20, PLIN3, AC011477.9, RPL13A, ENSG00000232044, LOC105369167,
POLE4, THSD7B, FARP2, AL035420.3, MAPK1, IGLV2-23, PFKFB4, RFT1, PLS1, MCF2L2, PIGX, CEP19, ENSG00000289924, DOK3, TRIM27, SUPT3H, ENSG00000225730, MANEA, MANEA-DT, DSE, IL20RA, HERPUD2, HERPUD2-AS1, ZKSCAN5, OR2A15P,
RNF170, HOOK3, FBXO43, ADCY8, CPSF1P2, UBR4, MIR7852, GSTM4, SYT11, ISG20L2, STX6, ENAH, ZNF488, ENSG00000233871, LINC02650, DHCR7, DHCR7-DT, BIN2, ASCL1, ZNF10, ENSG00000278113, RPPH1, PARP2, AL355075.4, COQ6,
FAM161B, ENSG00000243225, PAK6-AS1, STARD9, DOC2B, RNF167, SLC25A11, MPDU1, ENSG00000289453, AATF, LOC100287808, ACSF2, PGS1, PPP4R1, TXNL1, WDR18, KEAP1, ENSG00000267422, COLEC11, AC093833.1, PCYOX1, SLC9A2, LOC124904965, NANP, ZNF337-AS1,
LOC124905068, BX322557.1, ENSG00000290778, CBY1, FAM227A, FP325330.3, MTCO1P5, AC090946.1, WNT5A-AS1, FHIT, ENSG00000245468, SH3TC1, SH3D19, HMGXB3, TIGD6, NPM1, DTNBP1, ELOVL5, IBTK, ENSG00000286646, SOD2, GPR146, ENSG00000215311, RIC1, INCR1,
STX17, ENSG00000255145, PLPPR1, ODF2, CA5B, SPEN, SPEN-AS1, DPH2, BTF3L4, CELSR2, NBPF14, SLC25A28, PDZD8, LINC00867, ART1, AC013549.3, MIR670HG, ENSG00000286704, SNORA57, CSKMT, ENSG00000255432, C11orf98, FKBP2, LOC114841035, EXPH5,
BUD13, BUD13-DT, RPL35AP30, SCARB1, ENSG00000256825, RFXAP, AL354811.1, TRAJ44, SLIRP-OT1, IGHV3-63, AC021351.1, FOXB1, ENSG00000289162, PCSK6-AS1, ZKSCAN2, ZKSCAN2-DT, ZNF668, GFOD2, AC003688.2, KCNJ18, RAPGEFL1, SNORD104, SNHG25, SNORA50C, ENSG00000281311,
SECTM1, ZNF43, ZNF573, AC011479.4, TTC27, QPCT, RNU6-601P, CALCRL, AOX1, NUCLEOLIN, WFDC2, C2CD2, RNA5SP493, Z99916.1, CRYBB2, AP1B1, RRP7A, WNT7B, KLHDC7B, CCDC174, STIMATE, STIMATE-MUSTN1, SCAANT1, AC092468.1, ADGRL3,
ADAMTS3, HERC3, ZFYVE16, ENSG00000289317, TRIM36, SEMA6A-AS2, ZNF608, VDAC1, AC008608.2, DBN1, ENSG00000271888, LAMA2, FUCA2, ENSG00000288520, ENSG00000285536, ASNS, AF131215.2, GATA4, SORBS3, IL7, ENSG00000285744, FBXL6, TSPAN7, C1orf159, CDK11A,
ENSG00000227775, TRNAU1AP, S100PBP, YARS1, DNAI4, ENSG00000289394, ST7L, CAPZA1, GPR161, ENSG00000260475, CFAP46, PIH1D2, NKAPD1, MON2, WASHC4, AC068787.4, ZMYM2, ENSG00000290234, ACOT4, ENSG00000288797, LINC02285, LOC124903386, PIF1, AAGAB, LOC128071545,
ADCY9, MIR520C, KRT18P52, RAB11FIP5, AC010913.1, SNPH, SIRPB1, ENSG00000227702, LINC01664, SLC5A4-AS1, GK5, PCYT1A, GUCY1B1, ING2, SKP1, HARS2, HARS1, CUL7, CITED2, HIVEP2, ENSG00000285991, GALNT17, MGAM2, FAM110B, DMRT3,
IFT74, PLAA, CRAT, SURF4, STKLD1, AGPAT2, NSMF, KDM6A, CITED1, ENSG00000289923, ENSG00000234200, KCNC4, ACP6, RFX5, RFX5-AS1, MIR6740, COQ8A, ENSG00000289386, RBM20, TSSC2, ENSG00000281880, KRT89P, RNU6ATAC42P, FICD, LINC01498,
SSH1, ENSG00000256742, MPHOSPH9, ENSG00000205822, TXNL1P1, UGGT2, PABPN1, SUSD6, MAP3K9-DT, MAP3K9, AL359237.1, C14orf132, GATM, AC025580.3, ENSG00000261732, FENDRR, DHX33, ENSG00000262099, AKAP10, RAB11FIP4, WDR7, LDLR, ZNF567, ENSG00000225975, ZNF585A,
CEACAM5, ENSG00000267881, RN7SL525P, INO80B, INO80B-WBP1, ATOH8, TMEM131, BIN1, PHACTR3, RHBDD3, EWSR1, CHKB, CHKB-DT, TMCC1, DCK, SEMA5A, SNHG18, PAM, SEMA6A, ETF1, ENSG00000289155, AC005609.2, CD74, LOC128031835, TRBV5-6,
TNFRSF10C, CFAP418, CFAP418-AS1, CD274, AL157884.2, STOML2, LRSAM1, TRAF2, MIR4479, NAP1L6P, DNASE1L1, NRDC, RO60, UCHL5, SIRT1, POLR2L, SYT9, ZNF143, ZNF143-AS1, FAM111B, ENSG00000289635, PPP1R14B, PPP1R14B-AS1, CEP126, ENSG00000289230,
RBM7, C11orf71, ENSG00000255663, UBASH3B, ADAMTS20, NTAN1P3, ENSG00000289173, ENSG00000280300, ENSG00000290856, CDIN1, GOLM2, ENSG00000289277, AC025271.4, ENSG00000261077, ACD, MAP1LC3B, ARHGAP44, ARHGAP44-AS1, LASP1, EFCAB13, TRIM25, AC015912.3, PIAS2, KATNAL2, SHD,
MPV17L2, ANKRD27, NKPD1, STAMBP, GPBAR1, PTPRN, ANKEF1, SNX5, MGME1, COMMD7, ENSG00000285382, PARD6B, IL9RP5, TRCR1, NCAPH2, LMF2, HRH1, GPX1, ZNF717, RPL10P7, LAP3, ENSG00000289532, ING2-DT, ENSG00000289075, AC008525.2,
SMIM32, NDFIP1, GFPT2, ENSG00000287404, TNXB, ENSG00000230313, FOXP4-AS1, MAP3K4-AS1, AC004837.4, DLGAP2, MICU3, ENSG00000289225, RNF122, LETM2, XKR4, DPY19L4, GPSM1, ELK1, MEGF6, ENSG00000289014, UBXN11, NFYC, ENSG00000272145, MCOLN3, BRDT,
FRRS1, PHTF1, GLRX2, CUEDC2, RPS6KA4, KRT73-AS1, HIP1R, GJA3, TTC9, ZBTB42, ULK4P3, GJD2-DT, C2CD4A, FAM219B, RCN2, UBE2I, CARHSP1, HDIP1, PARD6A, MPDU1-AS1, STAT5B, ENSG00000279187, ASPSCR1, DUS1L, TBCD,
LONRF2P1, DSG2, ABCA7, UBXN6, ZNF433, ENSG00000266904, ZNF56P, CLIP3, KLHL29, ENSG00000228262, NIF3L1, PPIL3, ENSG00000271298, DLGAP4-AS1, RN7SL443P, ENSG00000227370, MIR6821, MAP4, POC1A, TMCC1-DT, ABLIM2, GABRA2, PYURF, PIGY, PIGY-DT,
UNC5C, ENSG00000271474, PGRMC2, LRAT, FNIP2, NREP, PRDM6, PRDM6-AS1, UBE2D2, SRSF12, TBC1D32, AC092428.1, DBF4, SLC25A40, ENSG00000285601, ENSG00000253196, SCX, BRD10, MIR4665, RPL23AP57, LOC100996643, GAS1, PRKX, TTTY14, EMC1-AS1,
GAPDHP51, RNVU1-31, S100A6, C1orf53, ENSG00000287046, ENSG00000289057, ZNF496-DT, MEIG1, AL133387.2, C10orf88, FAR1, FTH1, ENSG00000279491, HNRNPUL2, HNRNPUL2-BSCL2, IL10RA, ETV6, KRT87P, RPSAP52, NUDT4, ENSG00000257252, RIC8B, ENSG00000257545, CRY1, ENSG00000290033,
COX6A1, ENSG00000111780, NOC4L, DDX51, PGAM5, MIR548AR, HEATR5A, HEATR5A-DT, RPS20P33, AL031705.1, ENSG00000291073, ATP2A1, ATP2A1-AS1, PITPNA-AS1, EMC6, TAX1BP3, LOC112267992, CA10, LOC124904076, VAPA, MIR1470, AC074135.2, CEP89, FAAP24, LINC00665,
YIF1B, AC011495.2, LINC01871, STRN, CDC42EP3, EXOC6B, ANAPC1P2, UBR3, TRMT6, MCM8, ENSG00000286235, GDAP1L1, FLJ16779, MX1, TUBA8, BHLHE40-AS1, MKRN2, SLC25A20, PRKCD, HMGB1P36, ENSG00000240875, C3orf70, PI4K2B, BLTP1, STOX2,
CLPTM1L, MIR5687, ENSG00000164616, SPINK7, ENSG00000237107, RN7SL403P, OGFRL1, CNKSR3, LINC00602, LINC00242, RAC1, ENSG00000243766, ASL, AC083880.1, FGF20, C8orf58, ENSG00000253390, SDR16C5, FOCAD, FOCAD-AS1, DYNC2I2, AL031848.1, GALE, TRIM62, KIF2C,
PRKAA2, PDE4B, ATP1A1, HHIPL2, OPN3, CHML, AL133390.1, ENSG00000289728, LARP4B, ENSG00000229672, RET, ENSG00000285283, PRDM11, RN7SL605P, HTR3A, NELL2, PLEKHA8P1, ANO6, NAA16, INTS6-AS1, AL391262.1, DLST, IRF2BPL, MIR541, HERC2P2,
GABRG3, AC090510.3, PAQR5, AC100827.4, CYP11A1, ENSG00000261821, TTLL13, ENSG00000261147, AC090164.2, ABAT, GPT2, ADAMTS18, AC025284.1, VPS9D1-AS1, TUBB3, CLDN7, PLD6, RNF112, UNC119, WNT9B, MMD, C17orf67, ITGB4, RNF138, ENSG00000265008,
RELCH, ZNF730, DEDD2, SANBR, ENSG00000230477, ENSG00000266931, AC092651.3, SPAG16, ENSG00000196096, PRNP, SLC23A2, LOC105372705, AP001469.2, ENSG00000287146, PHF21B, ZDHHC3, OSBPL11, CLDN18, ATR, CCDC50, PCGF3-AS1, ENSG00000290015, SLC10A4, RAP1GDS1, ENSG00000286388,
LIFR, MSX2, ZNF204P, ENSG00000276609, TMEM120A, ZNF317P1, C8orf76, ENSG00000233526, MEGF9, CACFD1, QSOX2, SFPQP1, CTNNBIP1, KCNC4-DT, SLC45A3, BECN2, PTF1A, VDAC2, SMC3, NAV2, ENSG00000255146, MTA2, TSKU, SESN3, C11orf52,
AP002755.1, HSPA8, AP000926.2, GPD1, RASSF3, LINC00426, GPC6, LRR1, TTC9-DT, AL132711.1, SNORD115-7, ACTC1, FGF7, CLCN7, CARHSP1-DT, LCMT1, LCMT1-AS1, DDX19B, ZFP3, ZFP3-DT, ENSG00000262302, TNFSF13, AC016876.3, GNA13, ANKRD12,
NDUFV2-AS1, CEP76, CABLES1, AC021549.1, FBXO15, TIMM21, PARD6G, TLE2, MARK4, C19orf81, ISOC2, RRM2, RDH14, STK16, GLB1L, AC012076.1, ENSG00000289555, AL121757.2, TP53RK, ENSG00000271784, NDUFV3, CECR2, EAF1, METTL6, HEG1,
NUDT16-DT, CHST2, INPP4B, GUCY1A1, AC104803.1, AC099517.1, LIFR-AS1, ZBTB35, HNRNPA0, CLIC5, ZBTB24, RNASET2, STX1A, DTX2, GRM8, CNTNAP2, ADRA1A, ANK1, AC133634.1, STOM, LOC102723324, TEX11, ENSG00000260081, CCNQ, AL445471.2,
THEM5, DAP3, YY1AP1, NSL1, TATDN3, GNPAT, FSAF1, WDR74, SF3B2, APOC3, ENSG00000254481, ENSG00000257225, MSRB3, KL, SNAPC1, ENSG00000259115, LOC124903342, TMEM179, NIPA1, FBXO22, TPSP2, AC133550.3, AC092143.2, DTNA, PRR12,
CDK5R2, CRTAP, CDC25A, GFM1, TBL1XR1, AP2M1, UVSSA, CCDC158, GPAT3, CYP2U1, SYNPO2, TBC1D9, ENSG00000273472, NOAZFP, NNT, ENSG00000248092, ENSG00000241991, AFF4, AFF4-DT, MAML1, FOXQ1, AL512380.2, C6orf132, MAD1L1, RPA3,
UMAD1, ENSG00000283549, BZW2, ORAI2, AC073517.1, LINC01003, HTR5A, ENSG00000254197, CATSPERQ, RNF229, DMD, SLC66A1, AKR7A2, CDC42, ENSG00000285752, H2BC21, UHMK1, AL359962.3, ENSG00000285665, NCF2, G0S2, MARK1, DNAH14, RN7SKP276, ZMYND11,
ENSG00000279406, TM9SF3, SFRP5, GOT1-DT, FAM24B, C10orf88B, PELI3, UNC93B1, ENSG00000271022, FAIM2, GALNT6, PWP1, LINC02361, ENSG00000237054, DTD2, AL139317.3, ZFP36L1, ENSG00000289626, ESRRB, AC020891.1, ENSG00000259466, MIR6881, TMEM219, ST3GAL2, ENSG00000279122,
FBXO31, YBX2, FLII, CCT6B, ZNF830, AC068234.3, UBE2Z, ENSG00000248278, RNF213, AC110285.5, ACTG1, MIB1, ENSG00000228835, AC004528.2, TECR, SLC7A10, MIR4530, AKT2, ENSG00000123870, FEZ2, DGUOK-AS1, ENSG00000287147, MRPS26, ENSG00000226875, ENSG00000282870,
VAPB, RTEL1, CACNG2, ENSG00000234688, FGD5-AS1, USP19, RUVBL1, NUDT16, LAMP3, MAGEF1, LOC107986163, FYTTD1, SMIM14, SMIM14-DT, RPL36P8, ANTXR2, CXXC5, SAPCD1, ENSG00000216906, AC005089.1, RCC1L, ZNF775, PAXIP1, ENSG00000248578, AC084082.1,
FOXH1, NFX1, FRG1JP, PTGR1, GAPVD1, ARHGAP6, RNU6-1072P, SMPDL3B, ENSG00000254553, ZBTB8B, PPCS, PGM1, CDC14A, WDR77, ATP5PB, IER5, KCNT2, ENSG00000183929, EXO1, ENSG00000253326, ENTPD1-AS1, AC127526.1, CCDC82, JRKL, VPS37B,
ATP8A2, INTS6, ENSG00000203546, PRKCH, IGHV3-35, IGHV1-69-2, LYSMD2, PKM, HYKK, ENSG00000284649, ENSG00000197943, RAB5C, ENSG00000267261, ENSG00000267658, G6PC3, FMNL1, ENSG00000267121, HOXB-AS1, DLX4, ENSG00000289926, KCNH6, MIR4322, AC074135.1, AC008395.1, TIMM50,
MIR8085, ENSG00000269388, AC010729.2, FAM228B, DTNB, MCM6, TANC1, LINC00607, FAM110A, NECAB3, AL121906.1, DONSON, ENSG00000283535, MIR3618, LRP5L, MCM5, ALG12, CRELD2, LRRN1, EXOSC7, P2RY1, MSX1, ENOPH1, ENSG00000275647, LINC02172,
LRP2BP, ENSG00000248587, TNPO1, RASA1, MBLAC2, POLR3G, IL9, ENSG00000233937, LOC105374910, AL136304.1, OSTM1, DMTF1, DMTF1-AS1, SLC25A13, LRCH4, ANGPT2, SRPK2P1, FZD6, LOC105369147, AL162426.1, MIR3911, ARHGAP4, MAD2L2, LCK, GADD45A,
SYPL2, NDUFS2, ENSG00000289589, CDK18, CR1, ERCC6, OGDHL, ZCCHC24, TBC1D12, CC2D2B, AC124057.1, CCKBR, LINC02954, CFL1, SLC29A2, AC004765.1, EMG1, PHB2, ENSG00000290146, XPOT, LOC105369911, DRC10, TPCN1, AL355001.2, SLC25A15,
ENSG00000258402, CCNK, ENSG00000289207, FAN1, LINC01852, SQOR, APH1B, SEC11A, AC120498.6, LOC105371062, ENSG00000240793, LPCAT2, ENSG00000229782, PLD2, PER1, LOC107985020, DLGAP1-AS6, TLE6, PLPPR2, CLASRP, SH3YL1, ACP1, MSH2, C2orf69, LOC101927687,
ENSG00000288577, RIPOR3-AS1, MORC3, AP000692.2, LOC105372969, ENSG00000285690, IGLL3P, OGG1, PTPN23, PTPN23-DT, TLR9, SRPRB, ENSG00000240458, FAM86EP, ENSG00000253917, MOB1B, MOB1B-AS1, ANKRD37, KIF3A, CLK4, ENSG00000218027, SERPINB6, MCUR1, PRKAR1B, DDC,
ENSG00000237026, FZD9, TECPR1, MYH16, ENSG00000272752, MIR6841, TPD52, ENSG00000204791, AC084125.1, VLDLR-AS1, RFX3, ENSG00000288963, BSPRY, AL357936.1, SPOUT1, MIR3621, ENSG00000213018, ENSG00000224816, LINC01770, ATAD3A, ZMYND12, PODN, KCND3, PLEKHO1, RIT1,
COLGALT2, BPNT1, DISC1, CATSPERE, ENSG00000271880, BAG3, METTL15, ENSG00000288852, DIXDC1, ENSG00000289124, ENSG00000256030, ETNK1, ETNK1-DT, FIGNL2, LEMD3, LOC124902953, CPM, AC090503.1, E2F7, DCLK1, ENSG00000288779, ENSG00000258917, IGHVIII-67-3, GOLGA8B, MEIS2,
ENSG00000272888, AC099482.1, IRX5, AC126696.1, AC005304.1, SNORA74, KRTAP1-1, TUBD1, ERN1, SYNGR2, ZNF397, AC015819.5, LOC729654, ZNF234, ENSG00000289428, ENSG00000225398, PRKRA, PJVK, COPS9, ENSG00000226243, RTEL1-TNFRSF6B, TMEM40, CMC1, ENSG00000186448, ENSG00000233509,
UQCC5, CIP2A, DZIP3, CCDC14, EEFSEC, CFAP92, EFCAB12, PSMC2P1, FBXO45, WDR53, LYAR, ZBTB49, SPINK2, SPP1, LINC02212, PIK3R1, SLC22A5, MIR3936HG, RPS14, NSD1, PACSIN1, CLPSL2, SESN1, FAM120B, ZNF853,
SEM1, COG5, MIR671, AC067817.2, LOC101927245, FAM91A1, LY6E, RECQL4, LRRC14, GADD45G, TMEM38B, DDX3X, ZDHHC9, SLC25A34, ENSG00000237938, HP1BP3, LDLRAP1, HMGN2, NTNG1, LINC00869, ADAMTS4, LOC100420880, MSMB, REEP3, VPS26A,
R3HCC1L, GOT1, ENSG00000229455, GLRX3, TMEM86A, EIF3M, TESMIN, SLCO2B1, TSKU-AS1, TMTC1, TMPRSS12, ENSG00000280319, ENSG00000237585, SUCLA2-AS1, RBM23, SLC39A9, LINC00642, SLC25A29, HAUS2, LRRC57, ENSG00000285942, AC104758.2, ISG20, ENSG00000288872, TNK1,
COPS3, RPS6KB1, ENSG00000289957, CD300A, TMEM259, ENSG00000284490, ENSG00000269711, RGL3, DPY19L3, DPY19L3-DT, PRODH2, NAT14, DRC1, CHST10, RFX8, GRB14, ERBB4, DIS3L2, SLCO4A1-AS1, PFKL, TSPEAR, PRMT2, ZNF70, UBE2E2, FBXO40,
SLC41A3, SLC41A3-AS1, DCUN1D1, LOC102724877, RNF4, EVC2, CD38, ENSG00000289379, DCTD, NSUN2, SRD5A1, MARCHF6-DT, GDNF, RGS7BP, PJA2, APC, RELL2, H2BC13, LTV1, CCDC170, PHF10, LINC03009, PAXIP1-DT, LINC02947, CRISPLD1,
RNF19A, YWHAZ, ENSG00000247317, ENSG00000181135, PAX5, CTSV, ATP6V1G1, ENSG00000213997, AL627309.3, ARHGEF10L, CC2D1B, AL513218.2, AC093424.1, RNVU1-6, ENSG00000233396, AC239799.2, TUFT1, AL365436.2, PBXIP1, ENSG00000288862, BX323046.2, AL139280.1, CALHM2, ENSG00000234699, MCMBP,
ENSG00000214807, SPON1, TIGD3, ENSG00000289231, GAB2, TAF1D, BKGD, ENSG00000284057, LOC105369728, ENSG00000291107, CAB39L, SETDB2, LMO7, LMO7-AS1, NDFIP2, NDFIP2-AS1, NAXD, ZNF219, MNAT1, HIF1A, ENSG00000258777, ERH, GTF2A1, GTF2A1-AS1, LINC02317,
SNHG10, LINC00926, ENSG00000261614, TMEM101, SLC25A39, DCAKD, NMT1, ITGB3, ENSG00000259753, NFE2L1, PSMC5, P4HB, WDR45B, SMAD4, ENSG00000289868, SOCS6, RNU6-2, SLC44A2, HAUS8, PNMA8A, NOSIP, ZNF480, AC010320.3, ATP6V1C2, FNDC4,
PPP3R1, SAP130, KAT14, PET117, GMEB2, DNAJC5, IL17RA, Z93930.3, PNPLA3, CERK, TBC1D5, LOC105376975, TMF1, XXYLT1-AS1, MIR3137, FAM193A, SMIM20, HPSE, GRID2, ENSG00000214559, SMARCA5, MARCHF1, ENSG00000249352, LYRM7, ENSG00000223539,
ANKHD1-DT, AL138885.2, TRIM39, HCG18, ENSG00000270604, FOXP4, CEP85L, TARID, SERAC1, GTF2H5, PPP1R35-AS1, PPP1R35, ADAM28, ARMC1, ZC2HC1A, ENSG00000286675, ENSG00000232104, ANKRD20A1, BANCR, AL355140.1, C1orf167, MUL1, CLIC4, AGO4, KDM4A,
ENSG00000284989, TXNDC12-AS1, TTC22, USP1, ENSG00000270780, TRIM33, CHTOP, ENSG00000271853, AL162258.2, CCDC181, CRYZL2P, TNNT2, LAMB3, ENSG00000289602, COX20, MAP3K8, ENSG00000289874, AL359546.1, ALOX5, CDH23-AS1, LINC00857, ENSG00000270607, GANAB, MAP3K11, TEAD4,
RNU6-254P, FAR2, TUBA1C, ENSG00000258101, ENSG00000257390, SLC25A3, CMKLR1, C12orf43, BCL7A, WASF3, CCDC122, LACC1, NID2, LOC646548, GLRX5, OTUD7A, ZNF770, LUNAR1, MIR3677, SRRM2-AS1, ENSG00000255439, HEATR3, ENSG00000259843, CYB5B, DEF8,
AC061975.1, AC010761.4, CCL23, STAT5A, CLTC, AC091271.1, TEPSIN, NDUFAF8, BSG, MIR639, ADGRE2, IFI30, UQCRFS1, UQCRFS1-DT, HSPB6, PROSER3, COQ8B, GIPR, PRRG2, SCAF1, ZNF552, ENSG00000288786, SPDYA, AC097724.1, PREPL,
CAMKMT, LOC100129434, ENSG00000213355, ENSG00000244301, AC114814.1, HM13-AS1, EDEM2, LINC01271, MHENCR, GNB1L, RTL10, ENSG00000289960, AP000355.1, SETD5, AMT, ENSG00000240265, SNX4, KLHL24, ARL15, ENSG00000288957, AC008705.2, RUFY1, AL138885.3, ENSG00000217862, LOC124901506,
MYO6, MAP3K4, ZNF789, ENSG00000213209, RNF32, ATP6V1B2, SNTG1, RRM2B, ENSG00000246263, ENSG00000253320, PKHD1L1, GLI4, TMEM276-ZFTRAF1, PBX3, TRUB2, COQ4, PHYHD1, MAN1B1-DT, MAN1B1, LRRC26, UBQLN2, ENSG00000290854, PHACTR4, MACF1, ENSG00000237279,
PTBP2, RIIAD1, C2CD4D, COPA, NCSTN, MGST3, LOC101928565, RABGAP1L, CACNA1E, GPR25, AL359764.2, MSRB2, ENSG00000286924, SGMS1, AC010163.3, PRXL2A, IKZF5, IGF2-AS, FAM86GP, MED19, TMX2, TMX2-CTNND1, MUS81, RAB30, AC005414.1

Transcription factor: CTCF (CCCTC-binding factor)
